Organism: Homo sapiens
Source: DisGeNET, all sources
Class: Finding

Score 0.3 or more (48):
- AHR (aryl hydrocarbon receptor)
- ALDH2 (aldehyde dehydrogenase 2 family member)
- AR (androgen receptor)
- BAX (BCL2 associated X, apoptosis regulator)
- BCL2 (BCL2 apoptosis regulator)
- CBL (Cbl proto-oncogene)
- CFTR (CF transmembrane conductance regulator)
- CYP1A1 (cytochrome P450 family 1 subfamily A member 1)
- CYP17A1 (cytochrome P450 family 17 subfamily A member 1)
- ACE (angiotensin I converting enzyme)
- TSC22D3 (TSC22 domain family member 3)
- ENO1 (enolase 1)
- STX2 (syntaxin 2)
- ESR1 (estrogen receptor 1)
- FSHB (follicle stimulating hormone subunit beta)
- NR5A1 (nuclear receptor subfamily 5 group A member 1)
- GNRH1 (gonadotropin releasing hormone 1)
- GPX4 (glutathione peroxidase 4)
- HOXD11 (homeobox D11)
- LDHC (lactate dehydrogenase C)
- LHB (luteinizing hormone subunit beta)
- LHCGR (luteinizing hormone/choriogonadotropin receptor)
- MDM2 (MDM2 proto-oncogene)
- MTHFR (methylenetetrahydrofolate reductase)
- MTR (5-methyltetrahydrofolate-homocysteine methyltransferase)
- MTRR (5-methyltetrahydrofolate-homocysteine methyltransferase reductase)
- NOS3 (nitric oxide synthase 3)
- OGG1 (8-oxoguanine DNA glycosylase)
- POLG (DNA polymerase gamma, catalytic subunit)
- PON1 (paraoxonase 1)
- RAD23B (RAD23 nucleotide excision repair protein B)
- SELENOP (selenoprotein P)
- SOD2 (superoxide dismutase 2)
- AURKC (aurora kinase C)
- TP53 (tumor protein p53)
- KMT2D (lysine methyltransferase 2D)
- CDC14A (cell division cycle 14A)
- NR1H4 (nuclear receptor subfamily 1 group H member 4)
- CST8 (cystatin 8)
- TDRD7 (tudor domain containing 7)
- DROSHA (drosha ribonuclease III)
- ELOVL2 (ELOVL fatty acid elongase 2)
- NSUN7 (NOP2/Sun RNA methyltransferase family member 7)
- TAS1R3 (taste 1 receptor member 3)
- DNAAF4 (dynein axonemal assembly factor 4)
- NANOS2 (nanos C2HC-type zinc finger 2)
- GNAT3 (G protein subunit alpha transducin 3)
- ENO4 (enolase 4)

Disease: Male sterility
UMLS: C0917731
